Nystagmus, CTCAE 5.0
Homo sapiens, DisGeNET, all sources

UMLS: C4554036
Class: Finding

Score 0.3 or more (3):
- GPR143 (G protein-coupled receptor 143)
- RARS1 (arginyl-tRNA synthetase 1)
- ABHD12 (abhydrolase domain containing 12, lysophospholipase)

Score 0.1 to 0.3 (776):
AARS1 ABCB7 ABCA4 ACO2 ACOX1 ADAR ADD3 ADSL AHR ANK1 SLC25A4 APC ARL3 ASAH1 ASPA ATM RERE ATP1A2 ATP1A3 ATP2B3 ATP5F1A ATP6V1A ATP6V1E1 BBS1 BBS2
BBS4 BCS1L BDNF BMP4 FOXL2 BRCA1 BRAF BRCA2 BUB1B CFAP410 CA4 CACNA1A CACNA1B CACNA1E CACNA1F SLC25A20 CAV1 CDH3 CENPE CHAT CHN1 LYST ERCC8 CLCN7 TPP1
CLTC CNGB1 CNGA1 CNGA3 COL2A1 COL11A1 COL13A1 COX10 COX15 CRX CRYAA CRYBA4 CRYBB1 CRYBB2 CRYGC CRYGD CTBP1 CTNNB1 CYP1B1 DARS1 DCC DCX DGUOK DHCR7 DHCR24
DLAT DNM1 DNMT1 DPAGT1 DPYD ATN1 DUSP6 ECHS1 EDNRB EEF1A2 EEF2 EFNB1 EIF2S3 EPRS1 ERCC1 ERCC2 ERCC3 ERCC4 ERCC5 ERCC6 EXT2 FANCA FANCC FANCD2 FANCE
FANCB FANCF FANCG FBN1 FDXR FGF8 FGF12 FGFR1 FOXC1 FOXE3 FMR1 FXN GABRB2 GABRD GABRG2 GALC OPN1MW GJA1 GJA8 GJB1 GNAS GNAT1 GNAT2 GNB1 GNB3
GRIA4 GRID2 GRIN2D GRM6 GTF2E2 GUCA1B GUCY2D HSD17B10 HMX1 HPS1 HSD17B4 HSPD1 IDH3A IDH3B IFRD1 IGBP1 IMPDH1 ITPR1 ANOS1 KCNA2 KCNB1 KCNC3 KCND3 KCNJ13 KCNMA1
KIF5A KIF11 KRAS L1CAM LAMB2 LETM1 LIG4 LIM2 LMNB1 LRP4 LRP5 MAF MAG MAK MAN2B1 MC1R MITF KMT2A TRPM1 MOCS1 MOCS2 MPV17 MT-ATP6 MT-ND1 MT-ND2
MT-ND3 MT-ND4 MT-ND5 MT-ND6 MTRR MT-TK MT-TL1 MT-TV MT-TW MVK MYO5A MYO7A MYO9A NAGA NDP NDUFA1 NDUFA2 COXFA4 NDUFA6 NDUFA9 NDUFA10 NDUFB3 NDUFB8 NDUFB9 NDUFB10
NDUFS1 NDUFS2 NDUFS3 NDUFV1 NDUFS4 NDUFS6 NDUFS8 NDUFV2 NEFL NEK2 NEU1 NFIX NHS NPHP1 NRAS NRL NTRK2 OCA2 OCRL OPA1 OPHN1 SIX6 OTX2 PRDX1 PAX2
PAX6 PCYT1A PDE6A PDE6C PDE6D PDE6G PDE6B PDHA1 PEX1 PEX6 PEX7 PEX10 PEX12 PEX13 PEX14 PHYH SERPINI1 PITX2 PLP1 PMM2 EXOSC9 POLG POU3F4 PPP3CA PRKCG
PRKD1 MAP2K1 MAP2K2 PRNP PRPS1 PTPN11 PURA PEX19 PEX2 PEX5 RAD21 RAD51 RAD51C RAF1 RAP1A RAP1B RASA2 RBP3 OPN1LW PRPH2 DPF2 RGR RHO GRK1 RIT1
RLBP1 ROM1 RORA RP9 RP1 RP2 RPGR RPE65 RRAS SAG SALL2 ATXN1 ATXN2 ATXN7 ATXN8OS SCN1A SCN3A SCN8A SDHA SDHB SDHD SIM1 SKI SLC1A2 SLC2A1
SLC18A3 SLC25A1 SMARCA4 SMARCB1 SMARCC2 SMARCE1 SMPD1 SNAP25 SON SOS1 SOS2 SOX2 SOX3 SOX4 SOX10 SOX11 SPAST SPG7 SRY ELOVL4 STXBP1 SURF1 VAMP1 SYT1 TACR3
TAT TFAP2A NR2F1 TTPA TUB TTR TUFM TULP1 TYR TYRP1 UBE3A UCHL1 SLC35A2 USH2A CLRN1 KDM6A VHL BEST1 WFS1 WHCR NSD2 NELFA WT1 XRCC1 XRCC2
XRCC4 YWHAG RNF113A ALMS1 KMT2D IFT88 AP3B2 GAN MKKS LZTR1 SMC1A NAA10 LAGE3 ARID1A PLA2G6 OGT OFD1 PRSS12 PEX3 KCNAB2 AP3B1 DEGS1 CASK TNFSF11 STX16
GPAA1 TNFRSF11A PEX11B DPM1 HESX1 FGF17 SYNGAP1 PROM1 SYNJ1 ST3GAL5 SQSTM1 AP3D1 USP8 SMC3 PRPF4 PRPF3 CTDP1 ARHGEF2 SLC24A1 SLC33A1 LRAT RAB11B CACNA2D2 AIMP1 ADGRG1
LONP1 PLAA HS6ST1 RECQL4 PEX16 CRIPT CYP7B1 ATG5 MPDU1 GDF3 IQCB1 RUBCN SEMA3E CEP104 IFT140 FRMPD4 DHX38 KIAA0586 KIAA0753 ARNT2 MAFB SLC12A6 SCO2 NR2E3 DNM1L
HUWE1 TOPORS TCIRG1 WARS2 SEMA3A TUBB3 YAP1 MAD2L2 MERTK PIBF1 SLC9A6 NOP56 RNASEH2A SLC35A1 SLC19A2 MAB21L2 PRPF8 GNB5 EBP CLDN16 PLK4 SDCCAG8 CPLX1 PNPLA6 AFG3L2
CLP1 IFT27 POLR3A TREX1 MRAS CNKSR2 TRAK1 ATF6 RAB18 RPIA DKK1 TRIM32 NT5C2 SNRNP200 SETX ZNF423 PMPCA VPS13A PACS2 KATNIP AGTPBP1 RPGRIP1L SZT2 SYNE1 ARHGEF18
ATP13A2 CRB1 AP4E1 ZFYVE26 KAT6B PIK3R5 PIGN ARL2BP PLD3 AIPL1 FLRT3 FLRT1 PRPF6 FSCN2 ATXN10 NIPBL COG4 WHRN NDUFAF3 SAMHD1 SIN3A PARS2 MMACHC NECAP1 NSMF
PRPF31 TCTN3 IFT54 IFT172 PTPN22 PHGDH HIBCH TINF2 SACS SLC17A5 CNNM4 CYFIP2 B9D1 FOXP1 TUBGCP4 COQ2 BBS9 MMADHC OSTM1 NDUFAF4 UBE2T ANKRD11 SNX10 GMPPB SLC25A24
SCAPER KCNK4 IMPG2 SOST EXOSC3 WDPCP YARS2 NDUFA13 IFT52 ABHD5 MECR NDUFAF1 SLC45A2 TACO1 GLRX5 TMEM216 TIMMDC1 PHF21A MBTPS2 ACTL6B HIKESHI TMEM138 LIPT1 PIGT WWOX
INPP5K FGFRL1 NANS RNF216 ADAMTSL4 NDUFB11 LZTFL1 TMEM106B PDP1 IL17RD TRIM44 AHI1 GDAP2 BCOR NSUN2 NCAPG2 TTC19 MKS1 ADPRS PHIP FANCL ANO10 MTPAP DARS2 RFWD3
VPS13D SETD5 ATAD3A BBS7 FANCI SLC29A3 FOXRED1 POMGNT1 CHD7 PEX26 PACS1 IARS2 WDR11 AGK IFT122 ERMARD SPATA7 KIZ TMEM126B HDAC8 NDUFA12 KLHL7 INPP5E TWNK CABP4
RPGRIP1 SALL4 THOC2 MCOLN1 ARID1B KIDINS220 AARS2 HECW2 WDR35 CC2D2A WDR48 KIAA1549 FANCM GBA2 SLC7A14 EPG5 WDR19 ELOVL5 SLC5A7 NYX AGBL5 ALX4 PROK2 PRDM16 SLC39A8
XYLT2 IFIH1 IRF2BPL SEMA4A ROBO3 NSD1 SIL1 ARV1 NMNAT1 KLC2 PORCN TMEM237 CPLANE1 MRPS34 NDUFAF5 CCDC28B FA2H SLC52A2 TMEM231 TCTN1 RNASEH2B SH3TC2 SRD5A3 PALB2 NARS2
BBS10 ZNF408 HPS6 CSPP1 TCTN2 ALG13 UBA5 L2HGDH DHDDS PDZD7 CEP290 OPA3 SPG11 ARMC9 NUBPL SLC19A3 COL18A1 CLPB SPRY4 LRMDA SLC4A11 BRIP1 ADGRV1 DTNBP1 ARL6
CEP78 FAM161A RNASEH2C ANTXR1 PHF6 HPS3 SLX4 NKX6-2 COL25A1 KISS1R WDR73 USP45 REPS1 ATCAY ALG2 TUBGCP6 GFM1 PNPT1 UBE3B LYRM7 SLC25A46 TMEM67 MTRFR NDUFAF2 CDHR1
BBIP1 REEP6 CACNA2D4 PIGS CEP41 PRRT2 IFT43 TOE1 NUS1 TRAPPC6B ISCA2 TTC8 MTFMT MICOS13 NDUFA11 SYT2 NAXE PROKR2 BBS5 ZNF513 NADK2 MPLKIP NDUFAF6 HGSNAT A2ML1
B3GLCT RDH12 TTBK2 SLC38A8 BEAN1 CLDN19 CEP120 ESCO2 CFAP418 VPS13B BBS12 LCA5 ARX ARID2 FCSK IBA57 VWA3B ARL13B SAMD9L HYLS1 BRAT1 NALCN RNU12 SLC24A5 SLC13A5
LAMA1 CCDC141 UNC80 FAM149B1 TMEM240 SLC6A19 RD3 LRIT3 EYS HCN1 NDUFS7 KIF7 CERKL AGRN PCARE FEZF1 GDF6 GTF2H5 GPR179 CISD2 SDHAF1 ATXN8 PRCD PET100 RNU4ATAC
OCLN
